microRNA set: GO0015238 drug transmembrane transporter activity
Species: Homo sapiens
Database: miEAA, miRWalk GO mature

microRNAs (8):
- hsa-miR-92a-3p
- hsa-miR-148b-3p
- hsa-miR-9-5p
- hsa-miR-615-3p
- hsa-miR-124-3p
- hsa-miR-335-5p
- hsa-miR-324-3p
- hsa-miR-218-5p
